# ribonucleoprotein granule

Organism: Rattus norvegicus
Source: Gene Ontology annotations
Aspect: cellular component
Further genes annotated only to more specific terms: 763
Evidence codes: IBA biological aspect of ancestor; IDA direct assay; IEA electronic annotation; ISO sequence orthology; ISS sequence or structural similarity

A non-membranous macromolecular complex containing proteins and translationally silenced mRNAs. RNA granules contain proteins that control the localization, stability, and translation of their RNA cargo. Different types of RNA granules (RGs) exist, depending on the cell type and cellular conditions.

Genes annotated directly (11):
- Fastkd1 (FAST kinase domains 1): is active in, IBA
- Fastkd2 (FAST kinase domains 2): is active in, IBA | located in, ISS; ISO
- Fastkd3 (FAST kinase domains 3): is active in, IBA
- Fastkd5 (FAST kinase domains 5): located in, ISO
- Fxr1 (FMR1 autosomal homolog 1): located in, ISO
- Hnrnpa3 (heterogeneous nuclear ribonucleoprotein A3): located in, IDA PMID:11886857
- LOC100911361 (heterogeneous nuclear ribonucleoprotein A3-like): located in, IDA PMID:11886857
- LOC120096281 (heterogeneous nuclear ribonucleoprotein A3-like): located in, IDA PMID:11886857
- Tbrg4 (transforming growth factor beta regulator 4): is active in, IBA
- Trub2 (TruB pseudouridine synthase family member 2): located in, ISO
- Zar1 (zygote arrest 1): is active in, IEA; ISO

Genes annotated directly: located in, IEA; ISO (5):
Ddx28, Grsf1, Rpusd3, Rpusd4, Ythdc2

Genes annotated directly: located in, ISS; ISO (4):
- Fblim1 (filamin binding LIM protein 1)
- Dhx30 (DExH-box helicase 30)
- Tdrd7 (tudor domain containing 7)
- Hnrnpl (heterogeneous nuclear ribonucleoprotein L)

Identifier: GO:0035770
Synonyms: mRNP granule; RNP granule
Parent terms: is a intracellular membraneless organelle; is a supramolecular complex
Child terms with annotated genes: cytoplasmic ribonucleoprotein granule (269); nuclear ribonucleoprotein granule (522)
